Relations of Homo sapiens LSM14A in MSigDB transcription factor motif sets, through Pathway Commons

LSM14A has its expression controlled by FOXO1; FOXO4; MAX; MYC; SP3; YY1.